Norovirus GII/Hu/JP/2010/GII.P4_GII.4/Shimada/ASC96 VP1 (gene: VP1)
Homo sapiens, Enrichr library Virus-Host PPI P-HIPSTer 2020

Set type: human proteins that interact, or are predicted to interact, with a virus or viral protein
Resource: http://phipster.org/

Genes (52):
- PIK3R1 (phosphoinositide-3-kinase regulatory subunit 1)
- EGFR (epidermal growth factor receptor)
- SQSTM1 (sequestosome 1)
- YWHAG (tyrosine 3-monooxygenase/tryptophan 5-monooxygenase activation protein gamma)
- ITGA4 (integrin subunit alpha 4)
- NPM1 (nucleophosmin 1)
- YWHAE (tyrosine 3-monooxygenase/tryptophan 5-monooxygenase activation protein epsilon)
- ATM (ATM serine/threonine kinase)
- GRB2 (growth factor receptor bound protein 2)
- YWHAZ (tyrosine 3-monooxygenase/tryptophan 5-monooxygenase activation protein zeta)
- STAT3 (signal transducer and activator of transcription 3)
- TARS1 (threonyl-tRNA synthetase 1)
- TRIM21 (tripartite motif containing 21)
- YWHAB (tyrosine 3-monooxygenase/tryptophan 5-monooxygenase activation protein beta)
- ERBB3 (erb-b2 receptor tyrosine kinase 3)
- GRK2 (G protein-coupled receptor kinase 2)
- CSNK2A1 (casein kinase 2 alpha 1)
- RELA (RELA proto-oncogene, NF-kB subunit)
- BRCA1 (BRCA1 DNA repair associated)
- AP2A1 (adaptor related protein complex 2 subunit alpha 1)
- PSMB6 (proteasome 20S subunit beta 6)
- YWHAQ (tyrosine 3-monooxygenase/tryptophan 5-monooxygenase activation protein theta)
- SRC (SRC proto-oncogene, non-receptor tyrosine kinase)
- FN1 (fibronectin 1)
- GSK3B (glycogen synthase kinase 3 beta)
- EP300 (EP300 lysine acetyltransferase)
- ERBB2 (erb-b2 receptor tyrosine kinase 2)
- SUMO2 (small ubiquitin like modifier 2)
- B2M (beta-2-microglobulin)
- STAT1 (signal transducer and activator of transcription 1)
- LGALS1 (galectin 1)
- NFKB1 (nuclear factor kappa B subunit 1)
- SFN (stratifin)
- LILRB1 (leukocyte immunoglobulin like receptor B1)
- CDK2 (cyclin dependent kinase 2)
- TERF2 (telomeric repeat binding factor 2)
- CTNNB1 (catenin beta 1)
- TERF1 (telomeric repeat binding factor 1)
- CD8A (CD8 subunit alpha)
- YWHAH (tyrosine 3-monooxygenase/tryptophan 5-monooxygenase activation protein eta)
- EZR (ezrin)
- IGSF8 (immunoglobulin superfamily member 8)
- HLA-A (major histocompatibility complex, class I, A)
- UBC (ubiquitin C)
- ENO1 (enolase 1)
- THBS1 (thrombospondin 1)
- SUMO1 (small ubiquitin like modifier 1)
- TRIB3 (tribbles pseudokinase 3)
- UBD (ubiquitin like modifier D)
- MSN (moesin)
- APP (amyloid beta precursor protein)
- VCAM1 (vascular cell adhesion molecule 1)
